HBP1 (HMG-box transcription factor 1)
Homo sapiens, ChEA3 tissue library, heart

Content: genes co-expressed with the factor in samples of this tissue

Co-expressed genes (300):
RNF139, FAM8A1, COG3, OXR1, STXBP3, EXOC1, EIF2A, TMEM117, CAPN7, MSANTD4, SEC22C, SEPSECS, CUL2, FHIP2A, SCP2, FBXL3, ZSCAN26, STX7, DHX32, GNPDA2, EFCAB7, STT3B, WDR48, AZI2, BLZF1,
AP3M2, BBS2, ARMCX5, RYK, PIGN, NBN, TMEM47, LAMTOR3, MINDY3, RNF19A, POLR2M, IARS2, KCTD18, ZHX1, PIK3CA, ARL14EP, BBS10, AGGF1, MICU1, ARL8B, PJA2, ASNSD1, RAB3GAP1, ZMYM5, TBK1,
IBTK, ZFP28, ZNF502, ZNF432, YME1L1, SLC35F5, IFT88, PNPLA8, ABRAXAS2, DDX59, BIVM, SDAD1P1, IPO8, RABGEF1, KBTBD2, ERCC5, TBC1D12, ATRN, STAM2, ATP11B, UIMC1, FBXO34, CGGBP1, RBM45, LEPROT,
RRAGB, RNF170, BPNT1, TRAPPC6B, SKIC3, CMTR2, WASL, TMED10, DCTN4, ULK2, MBTPS1, SPAG9, GINM1, NADK2, CD164, SLC35A1, VPS54, IFIT5, TOMM70, FPGT, LANCL1, TMEM263, JMY, ATF2, ZDHHC17,
LYRM2, HCFC2, CTNNA1, FCHO2, KATNA1, SMIM13, SEPTIN10, SLC25A46, GOPC, N4BP1, PRORP, CCDC50, MAP3K7, CNEP1R1, IFNAR1, RABL3, EXOC8, BDH2, CRK, CTSO, EIF2S1, ZFR, FKBP15, WDR5B, CCDC126,
ZNF449, NEK1, DNAJC13, MBTPS2, PEX13, GLRB, URI1, SGCE, GPRASP2, ZNF12, SERINC1, RBL2, ZNF654, NR3C1, ZNF224, TRIM68, PIGK, KLHDC10, FKTN, ZNF230, ZBTB41, EMC2, APPBP2, C5orf15, NHLRC3,
MED23, VPS35, PEX12, FBXO3, TM2D1, TCAIM, SAP30L, ZNF155, SCARB2, ZBED8L, NIPAL2, BTBD10, ANAPC5, TIGD7, TXNDC15, RNF11, MTMR6, KLHL20, SNX7, KCTD7, SCFD1, ARHGEF3, PIK3R4, ATG5, TRMO,
COMMD10, COPS4, CLPX, ITCH, POLR2B, VAMP3, ASTE1, AP1AR, FNIP1, TTC27, TAPT1, WDSUB1, RAB5A, CEP20, TMEM184C, RNF146, FBXW2, RSPH3, MOSPD1, RNASEL, GORAB, SNX13, ARNT, PEX2, ATG14,
SCCPDH, FAN1, TBC1D9, MIA3, CLIC4, TBC1D19, RNF13, TSPAN31, SH3GLB1, ARHGAP12, ACTR6, RBM22, UFL1, ABCD3, SLC71A1, SNX1, PLEKHF2, PARD3B, USO1, TSPYL1, TTC14, PRELID3B, GOLGA1, SCAF11, ERMARD,
MKRN2, CDK19, MAP4K3, UPRT, MTRF1, KLHDC2, CREBL2, COX15, OSBPL8, LYSMD3, ESD, ANTXR2, SRP54, NMD3, SWT1, ELF1, ZNF304, ZCCHC4, STAG1, AKAP10, MFF, SPIRE1, ALDH9A1, ENTPD5, ZNF181,
SGCB, SMPDL3A, CPNE3, FBXO7, SARAF, LZIC, COG6, ZNF542P, RAB22A, SECISBP2L, SNX9, ERGIC2, QRSL1, ZNF271P, ODR4, VAMP7, SETDB2, ZMYND11, NAPB, DNAJC3, VIPAS39, ABCA11P, WTAP, FBXO9, FAABTP,
USP16, KBTBD4, TMEM106B, LNPK, TBCCD1, TENT2, GTF2H1, MTNAP1, ATG3, DHX40, ADH5, GNPAT, GPATCH11, MSRB3, LNX2, DCUN1D4, MAP3K2, NAPEPLD, BICD2, PDIK1L, ZC3H7A, KRCC1, ZNF287, SLC30A6, LMBRD2
